ZNF805 (zinc finger protein 805)
Homo sapiens, DoRothEA, low-confidence levels D and E

Confidence scale: A (highest, curated) to E (lowest, predicted from motifs or co-expression)

Confidence E, positive mode of regulation (127):
- ZNF281 (zinc finger protein 281)
- RC3H2 (ring finger and CCCH-type domains 2)
- RALGAPB (Ral GTPase activating protein non-catalytic subunit beta)
- DHX36 (DEAH-box helicase 36)
- EXOC8 (exocyst complex component 8)
- BOD1L1 (biorientation of chromosomes in cell division 1 like 1)
- CHAMP1 (chromosome alignment maintaining phosphoprotein 1)
- MED1 (mediator complex subunit 1)
- ZNF770 (zinc finger protein 770)
- CRYBG3 (crystallin beta-gamma domain containing 3)
- DCP1A (decapping mRNA 1A)
- FBXW2 (F-box and WD repeat domain containing 2)
- CCDC117 (coiled-coil domain containing 117)
- DDX3X (DEAD-box helicase 3 X-linked)
- PRRC2C (proline rich coiled-coil 2C)
- SMG1 (SMG1 nonsense mediated mRNA decay associated PI3K related kinase)
- GPR75 (G protein-coupled receptor 75)
- NFX1 (nuclear transcription factor, X-box binding 1)
- DYNC1LI2 (dynein cytoplasmic 1 light intermediate chain 2)
- GNL3L (G protein nucleolar 3 like)
- KDM5A (lysine demethylase 5A)
- ALG11 (ALG11 alpha-1,2-mannosyltransferase)
- CHD8 (chromodomain helicase DNA binding protein 8)
- HUWE1 (HECT, UBA and WWE domain containing E3 ubiquitin protein ligase 1)
- MKLN1 (muskelin 1)
- CNOT1 (CCR4-NOT transcription complex subunit 1)
- CCNT1 (cyclin T1)
- UBR5 (ubiquitin protein ligase E3 component n-recognin 5)
- ZNF317 (zinc finger protein 317)
- SREK1 (splicing regulatory glutamic acid and lysine rich protein 1)
- PRRC2B (proline rich coiled-coil 2B)
- QTRT2 (queuine tRNA-ribosyltransferase accessory subunit 2)
- DICER1 (dicer 1, ribonuclease III)
- KMT2C (lysine methyltransferase 2C)
- KIF20B (kinesin family member 20B)
- VPS13B (vacuolar protein sorting 13 homolog B)
- SMC4 (structural maintenance of chromosomes 4)
- NT5C2 (5'-nucleotidase, cytosolic II)
- USP37 (ubiquitin specific peptidase 37)
- TPR (translocated promoter region, nuclear basket protein)
- RELL1 (RELT like 1)
- TRMO (tRNA methyltransferase O)
- RNF169 (ring finger protein 169)
- YTHDF3 (YTH N6-methyladenosine RNA binding protein F3)
- POMK (protein O-mannose kinase)
- ADAM17 (ADAM metallopeptidase domain 17)
- NCR3LG1 (natural killer cell cytotoxicity receptor 3 ligand 1)
- PPP1R15B (protein phosphatase 1 regulatory subunit 15B)
- SCAF11 (SR-related CTD associated factor 11)
- WRN (WRN RecQ like helicase)
- PCNX1 (pecanex 1)
- M6PR (mannose-6-phosphate receptor, cation dependent)
- SPTLC1 (serine palmitoyltransferase long chain base subunit 1)
- GTF2I (general transcription factor IIi)
- LTN1 (listerin E3 ubiquitin protein ligase 1)
- PCSK7 (proprotein convertase subtilisin/kexin type 7)
- ASXL2 (ASXL transcriptional regulator 2)
- TOPORS (TOP1 binding arginine/serine rich protein, E3 ubiquitin ligase)
- ASAP2 (ArfGAP with SH3 domain, ankyrin repeat and PH domain 2)
- ZNF134 (zinc finger protein 134)
- CSNK1A1 (casein kinase 1 alpha 1)
- CDC42BPB (CDC42 binding protein kinase beta)
- ARIH1 (ariadne RBR E3 ubiquitin protein ligase 1)
- CLINT1 (clathrin interactor 1)
- RNF6 (ring finger protein 6)
- TRIM44 (TRIM family member 44)
- TAOK1 (TAO kinase 1)
- USF3 (upstream transcription factor family member 3)
- CCNK (cyclin K)
- GON4L (gon-4 like)
- DCAF1 (DDB1 and CUL4 associated factor 1)
- SPTY2D1 (SPT2 chromatin protein domain containing 1)
- TASOR2 (transcription activation suppressor family member 2)
- TAF1 (TATA-box binding protein associated factor 1)
- METAP2 (methionyl aminopeptidase 2)
- RAD54L2 (RAD54 like 2)
- RBM15 (RNA binding motif protein 15)
- KMT2D (lysine methyltransferase 2D)
- TRAPPC10 (trafficking protein particle complex subunit 10)
- HEATR1 (HEAT repeat containing 1)
- EP300 (EP300 lysine acetyltransferase)
- WDFY3 (WD repeat and FYVE domain containing 3)
- ZNF699 (zinc finger protein 699)
- EBLN2 (endogenous Bornavirus like nucleoprotein 2)
- B3GALNT2 (beta-1,3-N-acetylgalactosaminyltransferase 2)
- NFAT5 (nuclear factor of activated T cells 5)
- ZNF669 (zinc finger protein 669)
- TMPPE (transmembrane protein with metallophosphoesterase domain)
- RNMT (RNA guanine-7 methyltransferase)
- ITPRIPL2 (ITPRIP like 2)
- TSTD2 (thiosulfate sulfurtransferase like domain containing 2)
- ASH1L (ASH1 like histone lysine methyltransferase)
- CDK12 (cyclin dependent kinase 12)
- MFAP3 (microfibril associated protein 3)
- NF1 (neurofibromin 1)
- SNRNP200 (small nuclear ribonucleoprotein U5 subunit 200)
- SPEN (spen family transcriptional repressor)
- FBXO11 (F-box protein 11)
- ANKRD17 (ankyrin repeat domain 17)
- ATXN1L (ataxin 1 like)
- USP8 (ubiquitin specific peptidase 8)
- ZNF749 (zinc finger protein 749)
- KLHL11 (kelch like family member 11)
- RIC1 (RIC1 partner of RAB6A GEF complex)
- BIRC6 (baculoviral IAP repeat containing 6)
- ZNF460 (zinc finger protein 460)
- PHC3 (polyhomeotic homolog 3)
- POLR2B (RNA polymerase II subunit B)
- UBE4A (ubiquitination factor E4A)
- SDE2 (spliceosome associated SDE2)
- VCPIP1 (valosin containing protein interacting protein 1)
- USP34 (ubiquitin specific peptidase 34)
- CCNJ (cyclin J)
- CEBPZ (CCAAT enhancer binding protein zeta)
- AMMECR1L (AMMECR1 like)
- RNASEH1 (ribonuclease H1)
- SHPRH (SNF2 histone linker PHD RING helicase)
- MYSM1 (Myb like, SWIRM and MPN domains 1)
- PSMA6 (proteasome 20S subunit alpha 6)
- SECISBP2L (SECIS binding protein 2 like)
- ZNF800 (zinc finger protein 800)
- AFF4 (ALF transcription elongation factor 4)
- DIS3 (DIS3 exosome endoribonuclease and 3'-5' exoribonuclease)
- TMF1 (TATA element modulatory factor 1)
- ZNF264 (zinc finger protein 264)
- GOLGB1 (golgin B1)
- ZBED6 (zinc finger BED-type containing 6)
